positive regulation of PERK-mediated unfolded protein response
Mus musculus, Gene Ontology annotations

Any process that activates or increases the frequency, rate or extent of the PERK-mediated unfolded protein response.

Identifier: GO:1903899
Synonyms: positive regulation of endoplasmic reticulum unfolded protein response; PERK signaling; positive regulation of PERK branch of UPR; positive regulation of PKR-like ER kinase signal transduction; positive regulation of UPR signaling by PERK stress sensor; up regulation of endoplasmic reticulum unfolded protein response; PERK signaling; up regulation of PERK branch of UPR
Parent terms: is a positive regulation of endoplasmic reticulum unfolded protein response; is a regulation of PERK-mediated unfolded protein response
Regulates: positively regulates PERK-mediated unfolded protein response
Aspect: biological process
Evidence codes: IEA electronic annotation; IMP mutant phenotype; ISO sequence orthology; ISS sequence or structural similarity

Genes annotated directly (4):
- Agr2 (anterior gradient 2): involved in, IEA; ISO
- Bok (BCL2-related ovarian killer): involved in, IMP PMID:26015568
- Ptpn2 (protein tyrosine phosphatase, non-receptor type 2): involved in, IMP (occurs in pancreas) PMID:21216966
- Tmem33 (transmembrane protein 33): involved in, ISS; IEA; ISO
